Thanatophoric Dysplasia
Homo sapiens, Harmonizome dataset DisGeNET Gene-Disease Associations

An osteochondrodysplasia that results_in short arms and legs with excess folds of skin. (Human Disease Ontology, DOID_13481)

Link: https://www.disgenet.org/browser/0/1/0/C1300256
Set type: disease
Association: gene-disease associations curated from genetic association studies
Measurement: genetic association by data aggregation from genome-wide association and other genetic association studies

Genes (19):
ACHE, DPP4, FGFR3, NPR2, OPA1, MAPK3, FGF2, APOC3, HRAS, STAT1, PTH, FGF13, LMAN1, HDAC6, HSPG2, CTNNB1, RAF1, BCL2, PTRH1
